Organism: Homo sapiens
Source: Harmonizome dataset CTD Gene-Chemical Interactions
Set type: chemical
Association: gene-chemical associations by manual literature curation
Measurement: association by literature curation

Genes (13):
SRRT, POU5F1, SOX9, TGFB1, NFKBIA, RELA, CASP3, SOX2, ICAM1, APOB, BCL2, CCL2, PARP1

Gene list: 4(2'-aminoethyl)amino-1,8-dimethylimidazo(1,2-a)quinoxaline
Link: http://ctdbase.org/detail.go?type=chem&acc=C471109
